Structure: VD2
Species: Caenorhabditis elegans
Database: Alliance of Genome Resources curated wild-type expression
Description: Ventral cord motor neuron, innervates ventral body muscles, probably reciprocal inhibitor
Identifier: WBbt:0004607
Parent terms: is a VD neuron; is a retrovesicular ganglion neuron

Genes expressed here (35):
- alr-1 (Homeobox ARX homolog alr-1): (L4 larva Ce, in situ reporter) PMID:32814896
- ced-10 (Ras-related protein ced-10): (Nematoda Life Stage, in situ reporter) PMID:11714673
- ceh-100 (Homeobox domain-containing protein): (L4 larva Ce, expression assay) PMID:32814896
- ceh-13 (Homeobox protein ceh-13): (L4 larva Ce, in situ reporter) PMID:32814896
- ceh-18 (Homeobox protein ceh-18;POU domain protein): (L4 larva Ce, in situ reporter) PMID:32814896
- ceh-20 (Homeobox protein ceh-20): (L4 larva Ce, expression assay) PMID:32814896
- ceh-21 (Homeobox protein ceh-21): (L4 larva Ce, in situ reporter) PMID:32814896
- ceh-30 (Homeobox protein ceh-30): (L4 larva Ce, in situ reporter) PMID:32814896
- ceh-38 (Homeobox protein ceh-38;One cut domain family member): (L4 larva Ce, in situ reporter) PMID:32814896
- ceh-39 (Homeobox protein ceh-39): (L4 larva Ce, in situ reporter) PMID:32814896
- ceh-41 (Homeobox domain-containing protein): (L4 larva Ce, in situ reporter) PMID:32814896
- ceh-44 (Homeobox protein cut-like ceh-44): (L4 larva Ce, expression assay) PMID:32814896
- ceh-48 (One cut domain family member): (L4 larva Ce, in situ reporter) PMID:32814896
- ceh-58 (Homeobox domain-containing protein): (L4 larva Ce, expression assay) PMID:32814896
- ceh-74 (Homeobox domain-containing protein): (L4 larva Ce, in situ reporter) PMID:32814896
- ceh-82 (Homeobox domain-containing protein): (L4 larva Ce, in situ reporter) PMID:32814896
- ceh-88 (Homeobox domain-containing protein): (L4 larva Ce, in situ reporter) PMID:32814896
- ceh-89 (Homeodomain-only protein): (L4 larva Ce, expression assay) PMID:32814896
- dop-3 (Dopamine receptor 3): (Nematoda Life Stage, in situ reporter) PMID:33378642
- dve-1 (Homeobox protein dve-1): (L4 larva Ce, in situ reporter) PMID:32814896
- flp-3 (TPLGTMRF-amide): (dauer larva Ce, in situ reporter) PMID:33378642
- ina-1 (Integrin alpha ina-1): (L4 larva Ce, in situ reporter) PMID:31461926
- kin-20 (Casein kinase I isoform delta): (L2 larva Ce, in situ reporter) PMID:31910362; (L1 larva Ce, in situ reporter) PMID:31910362
- lin-39 (Homeobox protein lin-39): (Nematoda Life Stage, in situ reporter) PMID:35226663
- lin-41 (Protein lin-41): (Nematoda Life Stage, expression assay) PMID:35622497
- mab-5 (Homeobox protein mab-5): (L4 larva Ce, in situ reporter) PMID:32814896; (Nematoda Life Stage, in situ reporter) PMID:35226663
- npr-1 (Neuropeptide receptor npr-1): (Nematoda Life Stage, in situ reporter) PMID:11896167
- nsy-7 (Transcription factor nsy-7): (L4 larva Ce, in situ reporter) PMID:32814896
- unc-25 (Glutamate decarboxylase;Glutamate decarboxylase 1): (Nematoda Life Stage, expression assay) PMID:27740909; (Nematoda Life Stage, in situ reporter) PMID:10414952; 2 more
- unc-30 (Homeobox domain-containing protein;Homeobox protein unc-30): (L4 larva Ce, in situ reporter) PMID:32814896
- unc-46 (Lysosome-associated membrane glycoprotein 5): (Nematoda Life Stage, in situ reporter) PMID:33378642; (Nematoda Life Stage, in situ reporter) PMID:27740909
- unc-47 (Vesicular GABA transporter): (Nematoda Life Stage, in situ reporter) PMID:27740909; (Nematoda Life Stage, in situ reporter) PMID:9349821; 1 more
- unc-55 (Nuclear hormone receptor unc-55): (Nematoda Life Stage, in situ reporter) PMID:23376536
- unc-62 (Homeobox protein unc-62): (L4 larva Ce, in situ reporter) PMID:32814896
- zag-1 (Zinc finger E-box-binding homeobox protein zag-1): (L4 larva Ce, in situ reporter) PMID:32814896
